Rhinovirus B69 1A
Homo sapiens, Enrichr library Virus-Host PPI P-HIPSTer 2020

Set type: human proteins that interact, or are predicted to interact, with a virus or viral protein
Resource: http://phipster.org/

Genes (12):
ATM, CMAS, EGFR, NMT1, SFN, SUMO2, YWHAB, YWHAE, YWHAG, YWHAH, YWHAQ, YWHAZ
